microRNA set: regulation of cysteine-type endopeptidase activity involved in apoptotic process
Species: Mus musculus
Database: miEAA, miRPathDB GO Biological process mature

microRNAs (5):
mmu-miR-125b-2-3p mmu-miR-148b-3p mmu-miR-152-3p mmu-miR-1960 mmu-miR-654-5p
